Acetate iModulon
Pseudomonas putida KT2440, iModulonDB, dataset precise321

Function: Acetate utilization
Category: Carbon
Method: independent component analysis of an RNA expression compendium
Expression variance explained: 0.47%

Member genes:
- PP_0354: CBS domain protein [Signal transduction mechanisms]
- yjcH (PP_1742): conserved inner membrane protein of unknown function [Function unknown]
- actP-I (PP_1743): acetate permease [Inorganic ion transport and metabolism]
- acsA-I (PP_4487): acetyl-CoA synthetase [Nucleotide transport and metabolism]
